microRNA set: GO0031781 type 3 melanocortin receptor binding
Species: Homo sapiens
Database: miEAA, miRWalk GO mature

microRNAs (3):
- hsa-miR-488-3p
- hsa-miR-21-5p
- hsa-miR-335-5p
